Organism: Homo sapiens
Source: Gene Ontology annotations
Aspect: molecular function
Evidence codes: IBA biological aspect of ancestor; IDA direct assay; IEA electronic annotation; IMP mutant phenotype; IPI physical interaction; NAS non-traceable author statement

Genes annotated directly (6):
- BNC1 (basonuclin zinc finger protein 1): enables, IDA PMID:10449744; IDA (part of positive regulation of transcription by RNA polymerase I; part of DNA-binding transcription activator activity) PMID:11152639
- BEND3 (BEN domain containing 3): enables, IDA PMID:26100909; IBA
- ALKBH2 (alkB homolog 2, alpha-ketoglutarate dependent dioxygenase): enables, IDA PMID:23972994
- MACROH2A1 (macroH2A.1 histone): enables, IDA PMID:24071584
- TSPYL2 (TSPY like 2): enables, NAS PMID:11395479
- DHX33 (DEAH-box helicase 33): enables, IDA PMID:21930779; IEA

Complexes and other annotated entities (3):
- B-WICH chromatin remodelling complex: enables, NAS PMID:23555303
- CHRAC chromatin remodeling complex: enables, IPI PMID:14759371
- eNoSc complex: enables, IMP PMID:18485871

Further genes annotated to more specific terms (3):
- MAF1 (MAF1 negative regulator of RNA polymerase III)
- MTOR (mechanistic target of rapamycin kinase)
- GTF3C2 (general transcription factor IIIC subunit 2)

GO term: rDNA binding
Binding to a DNA sequence encoding a ribosomal RNA.
Identifier: GO:0000182
Synonyms: ribosomal DNA binding
Parent terms: is a sequence-specific double-stranded DNA binding
Child terms with annotated genes: 5S rDNA binding (3)
